# TG(20:5(5Z,8Z,11Z,14Z,17Z)/15:0/20:5(5Z,8Z,11Z,14Z,17Z))

Organism: Homo sapiens
Source: Harmonizome dataset HMDB Metabolites of Enzymes
Set type: metabolite
Association: protein-metabolite associations by manual literature curation
Measurement: association by literature curation

Genes (34):
- PNLIPRP1 (pancreatic lipase related protein 1)
- APOA1 (apolipoprotein A1)
- SLC27A1 (solute carrier family 27 member 1)
- P4HB (prolyl 4-hydroxylase subunit beta)
- PNPLA4 (patatin like domain 4, phospholipase and triacylglycerol lipase)
- LPL (lipoprotein lipase)
- MOGAT3 (monoacylglycerol O-acyltransferase 3)
- CES1 (carboxylesterase 1)
- LIPE (lipase E, hormone sensitive type)
- APOC3 (apolipoprotein C3)
- PNPLA3 (patatin like domain 3, 1-acylglycerol-3-phosphate O-acyltransferase)
- MTTP (microsomal triglyceride transfer protein)
- LIPA (lipase A, lysosomal acid type)
- PNLIPRP2 (pancreatic lipase related protein 2 (gene/pseudogene))
- APOA4 (apolipoprotein A4)
- APOA5 (apolipoprotein A5)
- PLB1 (phospholipase B1)
- APOB (apolipoprotein B)
- CEL (carboxyl ester lipase)
- MOGAT1 (monoacylglycerol O-acyltransferase 1)
- LIPF (lipase F, gastric type)
- CPT1B (carnitine palmitoyltransferase 1B)
- CPT2 (carnitine palmitoyltransferase 2)
- LIPG (lipase G, endothelial type)
- CD36 (CD36 molecule (CD36 blood group))
- PNLIP (pancreatic lipase)
- CPT1A (carnitine palmitoyltransferase 1A)
- CETP (cholesteryl ester transfer protein)
- DGAT2 (diacylglycerol O-acyltransferase 2)
- MGLL (monoglyceride lipase)
- DGAT1 (diacylglycerol O-acyltransferase 1)
- LIPC (lipase C, hepatic type)
- APOE (apolipoprotein E)
- MOGAT2 (monoacylglycerol O-acyltransferase 2)

Link: http://www.hmdb.ca/metabolites/HMDB55689
